Organism: Homo sapiens
Source: Harmonizome dataset JASPAR Predicted Human Transcription Factor Targets 2025
Set type: transcription factor
Association: target gene-transcription factor associations predicted using known transcription factor binding site motifs
Measurement: association by computational motif search

Genes (1814):
GTPBP6, DDX18, GET4, SLC39A13-AS1, PROC, H4C15, CSF2RA, GALNS, CLCN7, TSNARE1, FAM184B, CDK5RAP3, TEX28, TKTL1, ADAMTS13, GOLGA8B, POTEB3, LAMP1, KAT5, NAPSA, ILF3, ZFYVE26, ZNF565, ENTHD1, PCNX4,
THOC3, TRAPPC5, LNX1, ARF6, TNRC6A, LIMK1, FAM174C, TGFBRAP1, NKIRAS1, SPNS1, HNRNPCL4, PLA2G2F, CGB8, SERPINA2, CD300LF, SPSB1, TPSB2, VPS72, POTEH, TBC1D3G, NPIPA2, ARC, LDHAL6A, TRIM6-TRIM34, FAM9A,
KRTAP19-1, ACD, SPMIP10, ARHGEF18, CRB3, CENPS-CORT, MEI1, NOSTRIN, UBE2Z, DVL2, PIP4P1, MTHFR, CUTA, VPS11, RNASEK, BLOC1S1, CIART, LAMTOR1, TOMT, KLHL30, PSG8, CLCN6, MPC1L, HRAS, MAP4K2,
PSME3, SPINK9, MS4A5, VAC14, RBMY1D, MIPEP, CIPC, ENO1, SYT12, GIMAP5, CD22, MYDGF, RANGRF, SACK1F, PLD6, TAF6L, EEF1AKMT4-ECE2, HS3ST1, CHMP4B, CHID1, SLC23A1, CD81, REXO2, LZTS1, KRTAP2-2,
GNG14, PRTN3, RRAGC, CELA1, SEC14L3, TNFRSF10C, MPZ, SELENOP, CEL, CBFA2T2, PLEKHG4, CLDN4, NFILZ, HELT, ZZZ3, COPS4, TFDP1, DHX35, ARRDC5, LY6E, CAPN8, DUT-AS1, NANOS3, FAM47E-STBD1, RNF138,
C2CD4A, RPEL1, CGB3, SRMS, POTEM, CD79A, ZNF429, TDRD1, MYL6B, FXYD2, HERPUD1, ANGEL1, HMMR, C1QC, ESRRB, ADGRE5, PRSS38, ZNF212, TBC1D28, PRAMEF9, CYP1A2, LNC-LBCS, PAGE1, MAP7D2, SGPP2,
UQCR11, SUB1, GDNF, STT3A, CSP2, IL4, OBP2A, RNASE1, S100A14, CHAMP1, DIS3L2, TTC24, TMEM204, UFC1, LGALS3, CADPS, CYGB, DHRS7B, ANXA8L1, CAMK2A, ATP6V1E1, SUPT20HL2, RRAD, LHB, RAB26,
TMEM150B, SNX22, H2AC11, BAX, UBE2Q1, ATP7A, PGK1, PPY, TUG1, MORC2, RRAGB, IGF2R, HNRNPH2, SIRT1, WASHC2A, WASHC2C, ITGA7, TSR3, GNPTG, STMN1, NEURL2, IP6K1, SLC25A31, CC2D1B, ATIC,
TKTL2, SNRPA, MED28, FOXRED2, VXN, CD248, PPP1R1B, RGS9BP, PNMA6A, GNS, TBC1D30, BEX3, HPS1, BRS3, ARFGEF2, GK, SCAMP3, HSPBAP1, CENPP, SLC25A13, MRPL33, PNMA6E, OLFM2, CCDC169-SOHLH2, CHMP5,
ZNF814, RBM18, CSTB, TLR2, NDUFAF1, PSG3, NHLRC1, MMP21, UVRAG, DPEP1, UMOD, HSF2, OXA1L, CHAF1A, DUSP13B, DUSP13A, CSF2RB, CHRM1, SPEGNB, OLFM1, ALDH3B2, JPH1, INS-IGF2, INS, TDRD5,
EIF4G1, RNASE3, THAP7, PDZD8, PNMA3, SLC38A1, ZNG1A, DYM, DHDDS, IZUMO2, RGS1, EIF5AL1, RBMY1E, SCYGR3, TERB1, CKMT2, KCNJ2, PCDHA4, NPRL3, NKAIN1, H2AB2, STRBP, TJP3, SCARA3, TNFRSF6B,
CEACAM21, SLC30A5, CIBAR1, DUS3L, MTHFD2L, MYBBP1A, DIO3, DAPK2, PLXNA3, CFH, PNLDC1, IL32, BFSP2, GABARAPL1, BIRC7, MAPRE1, SLC25A34, S100A7A, IL17C, RBMY1F, STAG3, REELD1, SUMF1, ZSCAN10, INO80,
STX1A, RNASE7, SGK3, TCF7L2, SBF1, FRMD8, HDGFL2, MZB1, TLR5, SLC2A9, MTMR9, MRPL37, CEACAM1, DAG1, DHX34, SLC12A5, N4BP1, BCL2L13, GALP, SET, ZNF202, ARF4, GKN1, SH2D1A, MAT1A,
SH2D1B, MED26, MOCOS, GPR143, SHROOM2, SLC39A11, DDN, ZBTB37, USP36, JOSD1, OR2T5, PIK3IP1, FOS, HHAT, LY9, FAM90A1, HOOK2, MRPL43, PARD3B, SLC61A1, PNPLA8, AMDHD2, SCRIB, ZAR1L, KIAA0586,
TEX51, PRKAR1B, RPL7L1, MAP3K2, LMBR1, ZNF738, SPDYE1, MAPK6, KCNN1, NDUFS6, MMACHC, BMERB1, SPDYE4, FAM86B2, FAM86B1, WFDC1, SULT1A4, SNRNP35, NOCT, MAB21L3, PINX1, MAPRE2, PRDX3, CTSF, NR1I3,
GPATCH4, TEC, ZNF260, FHIP2B, TDRD12, TEDC2, BATF2, ST3GAL5, KCNH8, AK8, TIMM44, SLC9C2, ISOC2, ZBTB24, PSG9, BTBD16, NMRK2, PRR23D2, SPTLC1, IMMP2L, RPAP1, SLC19A1, CPLX3, FHAD1, LILRA6,
SLC48A1, POLG2, CGREF1, KCNIP2, DNASE1L3, ACOD1, SCUBE2, WWOX, ASDURF, COQ6, KRTAP5-11, ZAN, CLCF1, SLC38A3, KIF16B, UBA52, SLC7A5, CEACAM20, SYT16, RAD23A, CBFA2T3, SDE2, SLC1A7, JAKMIP3, DEFA5,
MSL3B, LY96, FYB2, ZNF24, TANK, OR2V1, SLC25A41, SERPINF1, LRRC74A, CYP4B1, LGALS3BP, IL9R, PRSS55, PRDM2, BOK, FCRLB, FAM90A23, FAM90A12, FAM90A22, MXRA8, LARP1, CCL17, CTBP2, SFTPA1, COG3,
ZNF829, ZNF568, ACTL8, LYPD1, C1QTNF1, ALPL, GHITM, HECA, RASD2, PHYHIP, HSD17B4, ATP6V0E2, SLC25A3, CCDC80, CAPN12, FAM25G, CCDC22, STEAP4, GPR160, GPHRA, NPLOC4, PRSS53, ABCC1, ARSI, GPC2,
SLC38A4, KLC3, ADAP1, NPM2, PCDHGA5, KRT36, SPMAP2, APOC2, THEM5, CREB3L2, PCBP4, YJU2, FAM90A24, MIURF, MIA3, POTEF, OCA2, NDUFA13, MAGT1, MRI1, CDRT15L2, FAM124B, ACTR5, POTEC, H2BK1,
GCC2, PLAGL1, CNBP, PLVAP, ZNF835, PLXNB3, RETSAT, CCDC124, TSPAN16, OCM2, XPOT, OLAH, MAMDC4, GOLIM4, IGFL1, POLR2J3, CHD9NB, PLOD3, KXD1, AKNA, BEST4, RAD54L2, MEPE, ZG16, IPO9,
IQCK, SLC14A2, PLEKHB2, NUDCD2, HPD, NFRKB, URB1, CST7, SCYGR8, HOOK1, EPPK1, SQOR, DOC2A, ZNF714, UHRF1, MCCC2, ZER1, UBTFL1, COL26A1, SCYGR7, AAAS, RAB25, P2RY8, CHURC1-FNTB, LCE3C,
TRNAU1AP, IL3RA, NME4, OR1I1, SAYSD1, FZR1, LIMS1, SH2D3C, APOBR, DHX58, SLC50A1, CGB1, FAM234A, UBE2I, MCTS1, PMPCB, NLRP4, SYCP3, GIGYF1, VPS33A, BLOC1S3, GLYR1, THAP8, WDR62, KHSRP,
HPS5, AP5Z1, XKR9, LACTB2, TMEM116, UBE2B, CDKL3, ATG3, PICALM, HEXA, TSPY10, NAT8, MCM7, SMIM30, RFK, UNC13D, EGFL7, ATXN3, STK31, ZFP57, CREBRF, TRIM37, LRIG3, GATD1, NFX1,
HSPE1, RMND1, UQCC6, DCPH1, GTF3A, SUPV3L1, CHCT1, CYTH4, ABCA9, SHMT1, IFRD2, PEX3, DAZAP1, ZMYND12, MRAS, B3GNT9, LIN52, ADNP2, SPATA45, NOL8, CCL3, SNX8, OTUD1, PPP1R3B, DOHH,
CCL18, DNPH1, DDX54, COA7, OSGEP, KLRG1, AGTRAP, SLC38A7, SYT13, ITIH6, GGT6, PRSS36, CTAGE8, SGMS1, CACUL1, USP48, KRTAP1-4, RRAGD, QTRT1, TRMO, NSMCE2, WASHC5, ARL4A, RNF227, TMEM219,
MYOCOS, SLC25A33, PRR20E, GCSH, DRAXIN, CDKN2C, SNRPC, SIGMAR1, GALT, SLC22A24, SPTBN1, PSG11, LAMTOR5, FBXO2, CLCN4, GPRIN2, FAM161A, AEN, NXF2B, ARMCX6, HSFX2, PPT1, ALDH3B1, LINGO4, TMEM156,
SCN2A, ZNRF3, ZNF236, PUS7L, THBS2, SNX27, UBE2E1, GPHN, WDSUB1, RHEB, NPTN, SLC25A32, WEE1, PRR33, FASN, LCE2D, ZNF789, PIP4K2C, DIP2B, TRPM7, MBTD1, PWP1, OR2B2, MCRIP1, NPIPA6,
ZBTB2, LONP1, ATP2C2, TULP4, GDF2, HNRNPL, NPTX2, SYPL2, GIGYF2, STARD10, CCDC169, KLHL31, EME1, PRPF39, MRPL41, SUV39H1, DYRK1B, PMM1, PFKL, MACROD1, MRRF, TRPV3, TRIM74, MTCH2, PLBD2,
BTC, TLX2, PHF8, GHRHR, IL34, OR2A12, PTPMT1, GHDC, TC2N, TUBB6, FNIP1, USPL1, ALG3, CTSD, EEF1AKMT4, TCL1B, TM4SF20, RCHY1, SMIM19, DDHD2, HNRNPUL1, ANLN, MMAB, MVK, ZNF341,
DENND2D, OAF, SGCA, ZNF207, KRTAP12-4, CYB5R2, UBE2V1, MIX23, BCAS3, SEMA3E, IL15RA, OR4F6, PRR20G, CTSK, CD55, TMEM265, PLA2G4D, GALNT8, ARSK, SKIC3, KRT32, SPG21, ARHGAP23, OPN1MW3, NAGLU,
TIGD7, ZNF75A, CENPM, SMIM45, ISG15, NFIX, ZCCHC12, NKX2-6, PLAC8L1, KRTAP5-7, KAT6A, COL9A1, CCL16, PLPP2, RALB, ETFBKMT, TRAPPC9, BIK, RO60, NAT10, RPS19, ADM, LYG2, TXN2, SYNJ2,
ZMYM1, KYAT1, SETD6, SLC20A1, DPH2, PARP3, NECAP2, PEPD, DENND1A, ASNS, WDR6, ANKRD42, ARHGAP10, CFDP1, RMI2, RAB40C, AMN1, PPIAP39, ORM1, ORM2, LOC102724652, TMEM171, SLC5A8, CCR6, KRTAP9-3,
TP53AIP1, CATSPERZ, DNAJC13, HAGHL, VCX2, VCX3A, LHFPL7, SAP25, NTHL1, GAGE12C, GAGE1, GAGE13, GAGE12H, GAGE12J, GAGE12D, GAGE12E, GAGE12F, GAGE12G, GAGE2E, GAGE2A, HADHB, XRCC3, ZFYVE21, ALPP, ELMO3,
KLHL42, MTM1, ZNF626, UBE2D3, SLC25A10, MOGAT1, SNAI1, PUDP, RENBP, RYR1, KATNAL2, DCDC2, CLNS1A, ANAPC7, DPEP3, TNFRSF1B, FAM246A, OGN, GPX1, PATZ1, CNOT7, TMEM184A, YY2, MOG, SDHB,
MIGA2, PRICKLE3, ZNF74, UBA5, RFC4, CLUH, GTF2A1, CCN4, IGF2BP3, TSPAN18, OLFML2A, FXYD1, MORC1, GRPEL2, ATXN2, GPX2, AMZ1, C1QTNF8, MTARC1, SMIM10L2B, BUB1B-PAK6, ATP5MJ, DNAJB9, THAP5, OR8S1,
TNFRSF4, HMGN1, TIMM50, PTDSS2, SMYD3, ATOH7, SFXN1, HMBS, PRND, COBLL1, CHSY1, KRTAP10-10, CAMKK1, MAPK8, STON1-GTF2A1L, METTL8, TAGLN2, DUSP2, ZNRF2, VPREB3, CHIT1, GLMN, SLK, JADE2, TRIM75,
RGS14, OR9I1, STK4, PPP1R3D, MRPL45, NEUROD2, AGTR1, TSPAN1, GRN, SLC16A3, EVL, CCDC194, NOP56, RRP7A, NLRP1, PPEF1, CD70, CCDC106, DDX4, FAM3C, PNMA5, ARSL, SLC30A6, ZNF490, RNF8,
DESI2, FTCDNL1, CYB561, ZNF775, GMNN, MRPS24, TCEAL8, PLIN5, SMCHD1, SPINK5, SEC31A, WDR55, IFT38, MAFG, ANGPTL4, SECISBP2, MYH7B, ZNF707, PRNP, SGTA, FBXO44, GLOD5, BRWD1, GPRIN1, CHRD,
NLRC5, MAP2K5-DT, POMT1, TIMM9, GTF2IRD1, ZNF589, EEF2KMT, DFFA, DMAC2, HABP2, PRXL2A, SCO2, STAT5A, ADORA2A, ARMC1, CLEC1B, LRRC2, USP25, DCAF4L2, UBE2D4, URGCP, PRM2, SPDYE2, RND3, MRLN,
LMTK3, NPAS2, GRM5, HRNR, AK7, AGO1, CD93, PTPRS, SLFN14, SH3TC1, PGM2, ARMCX5-GPRASP2, NRROS, UMODL1, PNPO, TMEM17, MRPL15, SMIM24, ITIH2, CDHR5, BBC3, BTBD19, SMKR1, KRTAP13-4, FRMD4A,
PSG5, INPP5D, ATP6AP1, GARIN1B, SLC4A8, TBCEL, LINC02854, SULT1A3, CCL3L3, RAB3A, PDPR, GNPDA1, ARRDC1, ADAM30, RPH3A, CRIPTO3, LRRC37A2, TMEM259, DGCR6L, RGS16, NRF1, RTF1, RITA1, NPPC, MAST2,
AWAT2, IGFBP2, TMEM150A, USP39, CNPY1, FOXN1, MCOLN2, FAR2, MPG, LRTM1, SEPTIN11, RFT1, FBF1, ZNF771, RPL15, TNFAIP2, ETF1, ALPK3, HSFX1, FFAR2, YIPF2, TIMM29, ARID3A, CCL14, BEAN1,
ATP8A2, ZNF316, PPIH, UGT8, SLC68A1, NDUFS2, ANKRD33, TSPEAR, ZNF438, BGN, SPATA12, ATOH1, TTLL4, MYOZ2, LRRC37A3, NRAS, LMBRD1, SPATA16, TNFRSF10A, ZNF587, TTC17, CTSA, LORICRIN, H2BC4, CCDC183,
KRTAP10-4, HM13, PVALEF, SLC37A4, SLC25A4, LOX, HSP90B1, LY6D, REG3A, CNDP1, EIF2AK2, BEND3, ANKRD62, GYPE, DEFB1, EML4, LIME1, CPNE2, COLEC11, TOR1AIP1, BPIFB2, PTX4, XAGE1A, ZC3HAV1L, KRT40,
TGFBR2, CDV3, CRYBG2, ZFHX2, THTPA, PDE8A, METRNL, SLC2A7, BECN1, SLC52A3, TGFB2, PDZK1, CHD1L, FMO5, SCNN1D, GGA2, POLR3A, WDR35, BNIP3L, FAM131C, GPS1, MYL10, APLP1, FAM110A, ZNF382,
FUT3, SPTBN4, MYBPC1, SYCP2, IYD, PDPK1, DUS4L, FOSB, ITSN2, NANOS2, LDLRAD1, IRAG2, PPM1H, FKBP1C, CBLN1, RASGRP1, RPLP2, WDR4, NDUFV3, OR51A2, BCHE, FAM178B, NINJ2, BPNT1, ANPEP,
SLC25A17, RRP1B, GPM6A, LOC107987479, CDC14A, ARK2C, YDJC, PIP4K2A, SON, FAM216B, UBA1, GNB3, SHCBP1, ZNF420, RANBP2, WDR90, ZNF551, RAP1A, CHEK2, SNRNP70, UBE3D, NELFA, FOXR1, ELSPBP1, RNF186,
AP2A2, RSPH10B, TMEM210, MTHFSD, ANXA7, TUBB, DPH6, TRMU, NAALADL2, GADD45B, MOSPD1, TSPAN7, ARL5C, CXCL10, ECHDC3, SNRPE, FAM240B, ANKFN1, OR10G2, ATP5MC1, SLURP1, SNX5, KRTAP10-11, TBC1D3K, CTNNAL1,
POLR3G, SCNN1B, MDM4, NPM3, DUOX1, SLC6A15, SYNE4, FLT3LG, TELO2, HCRT, PGAM5, PNPLA2, LCN10, SGF29, ZNF575, HSPA9, COL1A2, NPAP1, TBL1XR1, AURKC, GPRC6A, TBC1D3L, TBC1D3I, NDUFB8, CORO1A,
EPOR, BEST2, CLIC2, UGT2B7, PPP1R15A, SCGB2A2, TNFRSF10D, NBPF4, NELFCD, KIFC3, DDX47, APOH, CRYBA1, VWA8, SLPI, PEX11A, WDR93, KDM4C, TTR, NLRP12, MAP2K1, TIPIN, PACRGL, SAA2, GMEB1,
MUC3B, RPS8, FICD, QRFP, TBC1D3, TBC1D3B, PIWIL1, PAIP2, UPP1, NOM1, CDADC1, LILRA4, ATP9B, FYCO1, TOM1, CES4A, PRPF38B, GAL3ST3, OR4C12, F7, RPUSD4, SIRAL1, CLEC18A, FAM236C, PPIP5K2,
GIN1, SWAP70, CHST4, WNT10A, ATAD1, KBTBD12, SOX3, LACRT, RRP15, ACCSL, MAN1C1, ARHGEF16, PQBP1, PLTP, EPN3, PLEKHG1, SNRPD2, CDK11A, CDK11B, TRIB3, ACP3, NIBAN1, SCIMP, IGFALS, OGFOD3,
UACA, HEXD, DOCK11, CERS3, SSU72L2, SSU72L1, SSU72L4, OCRL, BZW2, MSANTD1, CA4, FAM107B, L3MBTL1, TRHR, SPDYE16, TEF, TRIM63, KCNAB2, LRRC8E, CREBL2, GRIK3, FAM78A, USP17L13, NUDT14, RPS6KA1,
RPS6KB1, TUBD1, LMLN, DRC9, CMC4, GAGE12B, VPS13C, CNTNAP4, EDNRA, SPAG11B, ACSM2A, LRRN4CL, GRIFIN, PTCHD3, PTPRU, CXCL11, MYO7A, ZNF641, HCN2, SULT1C4, FAM184A, VCY1B, ABCC3, MRPL36, SLITRK3,
HEATR3, SEC61A1, OARD1, MYH10, KPTN, ECRG4, ZNF510, GPM6B, STAB1, POC1B-GALNT4, ALAD, MRPL49, FAU, ATAT1, DHX36, NEURL3, HSD17B13, CEACAM7, N4BP3, RIPK4, ZFAND6, SOS1, DNAJC18, R3HCC1L, KCNF1,
PCF11, AKR1D1, NPIPB3, NPIPB4, ETV3, KPNA7, GPD1, WDR25, SEMA6D, ZNF114, TMEM213, DERL1, SAC3D1, CDC37, ZDHHC9, HOXC13, SPDYE6, IZUMO4, MOB3A, H6PD, ASPSCR1, PDZK1IP1, OR52B6, MAP3K10, CHI3L1,
SPZ1, GPNMB, KCNMB3, SPAG9, OR8B3, SMIM47, OR2A2, TMEM135, RIDA, GNAS, GDE1, UPK1B, NDUFS7, RPL22, USP17L2, TIMM22, PLEK, NCR3, TBC1D32, CFAP90, ABRACL, B4GALT4, C1S, TLE6, SPPL2C,
MARVELD1, MDFIC, ACTN2, OPN1LW, SSBP3, CIMIP1, RAPSN, MPP2, TCN1, ZNF146, MISP3, MYH7, HKDC1, IL4R, DCAF13, HTATIP2, PIKFYVE, GFRA4, COPG2, SYCP2L, CDY1B, NPIPB12, CNN1, GSTT4, OR7G2,
LTF, EFNA4, EFNA4-EFNA3, BOD1, BANF2, KLK5, TPSAB1, MAP1LC3A, LIN9, FGFBP2, XRCC1, B4GALNT2, ARGFX, FAAH2, VCL, PNCK, ADAM32, ERICH2, ZSCAN4, TRAF7, NKG7, AQP10, OR9G4, HLA-DQA1, ZNF33A,
ADTRP, MRPL30, MIEF2, MAP1LC3C, RFESD, KRT80, TENM4, MS4A6E, BRCA2, TRIM41, GINS2, LINC02610, RPS21, ZRSR2, S100Z, EDDM3B, MC2R, PP2D1, NR5A2, LSP1, PRSS58, OR6J1, CSNK1E, PIK3C2A, SMG9,
RAB43, OR52H1, ZNF648, FBN2, PHF10, HIF1AN, PDF, CLEC3A, EPS8L2, OBSL1, CD300E, ST6GALNAC4, TMEM102, PRM3, USP18, FANCD2OS, GNB1, HTR3C, GPT2, GOLGA8A, CAMLG, ZC3H7B, RAPGEF3, MRGPRE, APOC3,
ARSF, ORAI2, PPARG, CIROZ, KIR2DL4, CERS4, TFDP3, RETN, TPCN1, RNF10, CLSTN3, ATP5F1D, FAM3B, OR2B11, NUDT19, CACHD1, F2RL3, ZNF324B, DHODH, HNRNPM, NRBP1, CDY1, CDY2A, OTOA, IL33R,
IL18R1, SNX29, TTYH3, SOAT2, KIF3B, ACADVL, NPIPB11, ITIH1, POLR2G, COLEC12, SLC35A3, TACC2, TMEM236, LMAN1L, RNF125, CCDC9, SIRAL2, VPS26A, PRAMEF20, SACK1D, ZNF441, SNAPC5, DCLRE1B, RNF150, CAMKK2,
FERMT3, GNA11, COX4I2, RIPPLY3, MS4A10, FPGS, RIN1, ALG6, DOK4, TPTE, PLCH2, STX3, SMAD9, GJB7, AZU1, DPF2, SLC25A19, TEKT2, TARS2, RBM44, FZD9, TAMM41, ATG4D, XIAP, HADH,
ARHGEF39, ANKRD55, OR4A15, CD33, RPF2, CARNS1, TPCN2, TNFSF12, FAAP20, OR2A25, SCYGR1, COASY, TLK2, NEO1, F3, PDHX, CFAP65, SDR42E2, CISD2, S100A11, STK11IP, BDNF, HPRT1, ADAM29, GLRA3,
MBLAC1, CPA4, CEP85, NACA, TINAGL1, PBX1, TUBA4A, SHLD1, PIH1D1, DDA1, TNS1, WDR5, MT3, CTDP1, GPX4, PWWP3A, KRT39, CNN2, EPS8L3, PSMB11, NPIPA3, ZNF716, PPP1R27, PLCG2, POLR2J2,
TOR3A, CEP295NL, CCL22, ADAM2, SLC45A1, RBM6, TMEM123, GALNT15, ALG1L2, KLK14, PKN2, OR14K1, STK11, ABRAXAS2, CATIP, RGN, KRT27, OTULIN-DT, LDHA, TPST2, RPAIN, KRTAP2-3, RCBTB2, HSD17B1, CTSS,
PIK3CB, UBE2R2, RIOX2, PLP2, PLSCR3, ZNF844, OR10G3, HAUS1, ZNF501, ATP5F1A, NOP2, FCRL4, MRPS35, BPY2B, BPY2, PIRT, IFI35, VN1R5, ZNF534, PVR, SLC4A9, EP300, PRAMEF26, AKAP14, MMP12,
TMEM80, SNED1, KCNN4, ADPRHL1, FBXL20, MIF4GD, PLEKHD1, TMPRSS9, RTEL1, STMN3, C5AR1, OR10H3, FLOT2, ACP5, TRIM56, GPAA1, MEA1, NCMAP, TP53INP2, POTEI, POTEG, ITGA2B, SORD, TLDC2, ZNF821,
PGLS, FAM90A7, FAM90A11, TAC4, VHLL, SIRPD, CLDN23, DNMT3L, FAM174A, SIGLEC6, ENG, SMYD1, TSSK6, DEFB124, SNAPC2, CASZ1, CLDN3, RAMP2, IGFN1, PRAP1, CASS4, SH3BP5, RNF113B, H2AC19, FIBCD1,
EXPH5, NOTCH2NLB, TXLNA, FARP1, IGFLR1, EP400, TRIM2, SSX5, SLC28A1, EID3, METTL15, XAGE5, REXO5, GRHL2, PRAMEF6, TTLL2, EVPLL, UTP14A, CD36, MAFK, MICAL2, FBXL18, SCOC, MLLT11, CSRP2,
RAB14, COX5A, SF3A3, ZNF138, CLDN9, CD300C, OR1R1, FANCG, OR1L8, ATCAY, ZNF479, C1QBP, SLCO1B3, SYNE2

Set: TFEB
transcription factor EB.  (NCBI Entrez Gene Database, 7942)
Link: https://ncbi.nlm.nih.gov/gene/7942
